Listeria innocua: curated Gene Ontology annotations
Source: UniProt-GOA
Evidence codes: IDA direct assay; IPI physical interaction

acetaldehyde catabolic process (biological process, GO:0046187)
- aad (Aldehyde-alcohol dehydrogenase): involved in, IDA PMID:20507888

alcohol catabolic process (biological process, GO:0046164)
- aad: involved in, IDA PMID:20507888

alcohol dehydrogenase (NAD+) activity (molecular function, GO:0004022)
- aad: enables, IDA PMID:20507888

heat shock protein binding (molecular function, GO:0031072)
- aad: enables, IPI with UniProtKB:P10809 PMID:20507888

cell surface (cellular component, GO:0009986)
- aad: located in, IDA PMID:20507888

peptidoglycan-based cell wall (cellular component, GO:0009274)
- aad: located in, IDA PMID:20507888
